S100 protein binding (GO:0044548)
Mus musculus, miEAA, GO Annotations indirect mature

microRNAs (27):
mmu-let-7b-5p, mmu-miR-1192, mmu-miR-124-3p, mmu-miR-149-5p, mmu-miR-15a-5p, mmu-miR-181a-5p, mmu-miR-181b-5p, mmu-miR-181c-5p, mmu-miR-181d-5p, mmu-miR-185-5p, mmu-miR-1912-3p, mmu-miR-1943-5p, mmu-miR-19b-3p, mmu-miR-24-3p, mmu-miR-297a-5p, mmu-miR-301b-3p, mmu-miR-30e-5p, mmu-miR-3473a, mmu-miR-384-3p, mmu-miR-495-3p, mmu-miR-664-3p, mmu-miR-669f-3p, mmu-miR-684, mmu-miR-7b-5p, mmu-miR-882,
mmu-miR-883a-3p, mmu-miR-883b-3p
